# GELDANAMYCIN

Organism: Homo sapiens
Source: Harmonizome dataset DGIdb Drug Targets 2026
Set type: drug
Association: protein-drug associations by data aggregation and curation
Measurement: association by data aggregation

A 19-membered macrocyle incorporating a benzoquinone ring and a lactam functionality. it is an ansamycin antibiotic and thus shows antimicrobial activity against many gram-positive and some gram-negative bacteria. (Chemical Entities of Biological Interest Ontology, CHEBI_5292)

Genes (15):
CDC37, HSP90AB1, VIM, CEL, HSP90AA1, CD28, MYOD1, FCGR3B, PLAU, FCGR3A, HIF1A, FLT3, JAK2, ATAD5, EGFR

Link: https://dgidb.org/results?searchType=drug&searchTerms=GELDANAMYCIN
